Organism: Caenorhabditis elegans
Source: Alliance of Genome Resources disease annotations
Evidence codes: IEA electronic annotation

Associated genes (1):
- tbce-1 (Tubulin-specific chaperone E): implicated via orthology, IEA based on TBCE (Hsa)

Disease: Kenny-Caffey syndrome type 1
A Kenny-Caffey syndrome that has material basis in homozygous or compound heterozygous mutation in the TBCE gene, encoding tubulin-specific chaperone E, on chromosome 1q42.
Identifier: DOID:0080722
Synonyms: KCS1; Kenny-Caffey syndrome, autosomal recessive; Kenny-Caffey syndrome, autosomal recessive form; Kenny-Caffey syndrome, type I
Parent terms: is a autosomal recessive disease; is a Kenny-Caffey syndrome
